# PMC3102668-pone.0019774.s020.xls-LR4 Vs LR3-down Regulation-Human Gene

Organism: Homo sapiens
Source: Enrichr library Rummagene signatures
Set type: gene sets mined from supplementary tables of open-access papers
Resource: https://rummagene.com/

Labelled down (14):
DPYSL3, MAP1LC3A, DAP, HSPB3, TGFBI, PURA, HNRNPDL, INPPL1, GAS2, HMGCS1, CBX3, MORF4L2, SEC13, PTN

Study: PMC3102668
